ABalppaaaa
Caenorhabditis elegans, Alliance of Genome Resources curated wild-type expression

embryonic cell

Identifier: WBbt:0006506
Parent terms: is a apoptotic cell; is a embryonic cell

Genes expressed here (2):
- egl-18 (Putative transcription factor egl-18): (Nematoda Life Stage, in situ reporter) PMID:11532911
- elt-6 (Transcription factor elt-6): (Nematoda Life Stage, in situ reporter) PMID:11532911
